Organism: Xenopus tropicalis
Source: Gene Ontology annotations
Aspect: molecular function
Evidence codes: IBA biological aspect of ancestor; IEA electronic annotation

Genes annotated directly (4):
- acss1: enables, IEA; IBA
- acss2: enables, IEA; IBA
- acss2.2: enables, IEA; IBA
- acss3: enables, IEA

GO term: acetyl-CoA synthetase activity
Catalysis of the reaction: acetate + ATP + CoA = acetyl-CoA + AMP + diphosphate.
Identifier: GO:0003987
Synonyms: acetate-CoA ligase activity; acetyl-coenzyme A synthetase activity
Parent terms: is a CoA-ligase activity
